Relations of Homo sapiens RHBDF1 in MSigDB transcription factor motif sets, through Pathway Commons

RHBDF1 has its expression controlled by ETS2; GTF3A; JUN; REPIN1; TEAD1; TFCP2; ZBTB14.